Compound: Trabectedin
Species: Homo sapiens
Database: DSigDB
Evidence: PubChem bioassay activity

Targets (4):
- AR (androgen receptor): AR Potency (uM) 0.0143968 uM; Potency 0.0154 uM; Potency 0.0211 uM; Potency 0.0213 uM
- CYP19A1 (cytochrome P450 family 19 subfamily A member 1): Potency 0.0298 uM; Potency 0.0486 uM
- ESR1 (estrogen receptor 1): ER Potency (uM) 0.0228175 uM; Potency 0.0266 uM; Potency 0.0338 uM; Ratio Potency (uM) 0.0351016 uM
- TDP1 (tyrosyl-DNA phosphodiesterase 1): Potency 0.0033 uM; Potency 0.0043 uM; Potency 0.0067 uM
